Organism: Homo sapiens
Source: Harmonizome dataset GeneRIF Biological Term Annotations
Set type: biological term
Association: gene-biological term associations from literature-supported statements describing functions of genes
Measurement: association by literature curation

Genes (26):
- TNFSF13B (TNF superfamily member 13b)
- ADIPOQ (adiponectin, C1Q and collagen domain containing)
- KRAS (KRas proto-oncogene, GTPase)
- MUC2 (mucin 2, oligomeric mucus/gel-forming)
- EMP1 (epithelial membrane protein 1)
- PAX8 (paired box 8)
- EDNRB (endothelin receptor type B)
- UCP2 (uncoupling protein 2)
- APOE (apolipoprotein E)
- FLT3 (fms related receptor tyrosine kinase 3)
- AHR (aryl hydrocarbon receptor)
- LASP1 (LIM and SH3 protein 1)
- CDH1 (cadherin 1)
- ACHE (acetylcholinesterase (Yt blood group))
- PAEP (progestagen associated endometrial protein)
- BRAF (B-Raf proto-oncogene, serine/threonine kinase)
- NPM1 (nucleophosmin 1)
- KIT (KIT proto-oncogene, receptor tyrosine kinase)
- TP53 (tumor protein p53)
- VEGFA (vascular endothelial growth factor A)
- CCND1 (cyclin D1)
- HJURP (Holliday junction recognition protein)
- CHAF1B (chromatin assembly factor 1 subunit B)
- UCHL1 (ubiquitin C-terminal hydrolase L1)
- PDLIM4 (PDZ and LIM domain 4)
- CASP8 (caspase 8)

Set: p0002
